Gene set: response to reactive oxygen species (GO:0000302)
Species: Caenorhabditis elegans
Database: WormEnrichr library GO Biological Process GeneRIF Predicted zscore
Set type: genes predicted for the term from their co-expression with genes already linked to it

Genes (200):
mlk-1, klp-4, vhp-1, srr-4, azin-1, itx-1, acy-3, nhl-1, dapk-1, nhr-88, cst-2, nhr-144, unc-73, nhr-5, F28C1.3, klf-1, cpna-1, abts-3, ZC190.4, kin-2, dlk-1, unk-1, adt-2, crim-1, fbxl-1,
nep-2, eef-1A.2, K02F3.2, F54D1.6, gpcp-1, ppm-2, nhr-45, nhx-4, hif-1, shn-1, tub-2, unc-53, Y70G10A.3, lgc-50, egl-15, frm-7, dnbp-1, catp-7, ampd-1, snf-3, camt-1, T23F2.2, mnk-1, drh-2, lev-10,
ncr-1, egl-8, ndnf-1, ncs-2, gcy-28, lfe-2, C44H9.5, B0303.11, lpr-2, nxf-1, pod-2, xbx-5, gei-1, math-3, gon-2, mak-1, lec-3, pan-1, gon-1, nep-11, lin-2, ztf-17, daf-4, rskn-2, akap-1,
prk-1, slo-1, deb-1, cest-26, ceh-18, unc-103, unc-116, jph-1, ilcr-1, cdh-1, C37C3.2, bam-2, dre-1, maph-1.1, nhr-120, esyt-2, C34F6.10, mca-3, unc-13, pitp-1, Y71G10AR.4, unc-16, plc-1, aat-5, tat-2,
olrn-1, pde-4, T12D8.9, F21D12.3, inx-16, zoo-1, kin-1, pdfr-1, ZK121.2, hir-1, C45G7.13, cpz-2, ifb-2, cebp-1, K02D10.1, mpz-1, tbc-14, dmsr-1, ZK470.2, daf-5, unc-36, sma-10, let-756, vab-19, ifo-1,
saeg-1, mef-2, F59E12.6, mgl-2, hda-4, C14A4.12, nhr-126, nkb-1, gap-1, K02A6.3, F41C3.2, gfrl-1, exc-5, egl-19, unc-83, lin-59, F32B5.6, tep-1, alh-3, F59E12.16, fbl-1, F32B5.7, pat-12, zfh-2, Y47G6A.5,
rbc-1, kcc-2, tax-6, R07E3.1, rig-6, hlh-11, B0546.3, atgp-1, gbb-1, unc-82, ace-2, eat-6, ncx-2, lin-14, nhx-8, egl-10, T01E8.1, mrp-1, tpa-1, Y15E3A.4, mrp-2, wdr-62, hxk-3, egl-44, F46G10.2,
dep-1, pde-6, glt-4, ets-4, egl-4, pld-1, tps-1, spv-1, trak-1, unc-49, eps-8, nhr-14, tom-1, fdgt-1, ptp-1, sma-9, smp-2, par-1, math-26, unc-14, pes-7, F07H5.5, adah-1, bar-1, plc-2
